# NONHSAG044200

Organism: Homo sapiens
Source: miEAA, NPInter mature

microRNAs (9):
hsa-miR-670-5p hsa-miR-3167 hsa-miR-20b-3p hsa-miR-106a-3p hsa-miR-519d-3p hsa-miR-543 hsa-miR-106b-3p hsa-miR-876-5p hsa-miR-488-3p
